# Sd(a) POLYAGGLUTINATION SYNDROME

Organism: Rattus norvegicus
Source: Rat Genome Database disease ontology annotations
Evidence codes: ISO sequence orthology

This condition is a result of a patient with low Sid antigen (Sd(a+) strength being transfused with blood of high Sid antigen strength (Sd(a++). Most people have weak anti-Sd(a) antibodies in their serum, which is usually of no clinical importance, but red cell agglutination and a transfusion reaction can occur if the donor blood has cells showing strong Sd(a++) expression.

Genes annotated directly (1):
- B4galnt2 (beta-1,4-N-acetyl-galactosaminyl transferase 2): ISO from ClinVar; ISO from OMIM

Identifier: DOID:9001500
Synonyms: Sd(a-) PHENOTYPE; SDPS
Parent terms: is a syndrome; is a Transfusion Reaction; is a polyagglutination
